microRNA set: GO0004871 signal transducer activity
Species: Mus musculus
Database: miEAA, miRWalk GO mature

microRNAs (55):
mmu-let-7b-5p, mmu-let-7d-5p, mmu-miR-106a-5p, mmu-miR-106b-5p, mmu-miR-122-5p, mmu-miR-124-3p, mmu-miR-125b-5p, mmu-miR-128-3p, mmu-miR-134-5p, mmu-miR-135b-5p, mmu-miR-136-5p, mmu-miR-142a-3p, mmu-miR-145a-5p, mmu-miR-146a-5p, mmu-miR-149-5p, mmu-miR-150-5p, mmu-miR-155-5p, mmu-miR-15a-5p, mmu-miR-17-5p, mmu-miR-181a-5p, mmu-miR-184-3p, mmu-miR-190a-5p, mmu-miR-194-5p, mmu-miR-19b-3p, mmu-miR-1a-3p,
mmu-miR-206-3p, mmu-miR-20a-5p, mmu-miR-223-3p, mmu-miR-24-3p, mmu-miR-26a-5p, mmu-miR-27b-3p, mmu-miR-297a-5p, mmu-miR-301b-3p, mmu-miR-30a-5p, mmu-miR-30e-5p, mmu-miR-31-5p, mmu-miR-324-3p, mmu-miR-324-5p, mmu-miR-326-3p, mmu-miR-340-5p, mmu-miR-34b-5p, mmu-miR-362-5p, mmu-miR-375-3p, mmu-miR-425-5p, mmu-miR-451a, mmu-miR-466h-5p, mmu-miR-494-3p, mmu-miR-503-5p, mmu-miR-541-5p, mmu-miR-708-5p,
mmu-miR-758-3p, mmu-miR-7b-5p, mmu-miR-9-5p, mmu-miR-93-5p, mmu-miR-96-5p
